Set: shn
Species: Drosophila melanogaster
Database: FlyEnrichr library GO Biological Process 2018
Set type: genes annotated to a Gene Ontology biological process

Genes (142):
abd-A, acj6, aly, Antp, bin, byn, Camta, caup, Cdk7, Cdk9, CG10462, CG10555, CG12054, CG12071, CG12769, CG1602, CG1603, CG16903, CG2113, CG31008, CG32767, CG42830, CG5098, CG7691, CG9215,
CG9899, Clk, cnc, comr, CrebA, CrebB, Crtc, CycC, CycH, CycK, CycT, dar1, dimm, Dlip3, TP53INP, dre4, drm, e(y)2, e(y)3, E2f1, EcR, EloA, EloC, esg, Ets97D,
foxo, fs(1)h, ftz, gce, gcm, gl, grh, hb, her, HGTX, HP1b, Hr38, Hr39, Hr96, hth, hyx, Iswi, jing, kn, koko, l(1)sc, lab, lmd, lok, lolal,
Lpin, Lpt, lz, Mad, Max, MED21, MESR4, Met, mof, Mrtf, mu2, Myd88, nau, NC2alpha, NC2beta, nej, Nf-YC, NfI, Nup153, Nup50, odd, onecut, ouib, ovo, p53,
pros, pygo, rhi, Saf6, Sec13, sim, sisA, sna, sno, sob, spt4, Spt5, Spt6, Ssb-c31a, Ssdp, Su(H), Su(Tpl), Su(var)3-3, Taf1, Taf8, Taf9, tai, Tbp, TfIIA-S-2, TfIIEalpha,
TfIIEbeta, TfIIFalpha, TfIIFbeta, tll, tou, toy, Trf, trh, Trl, trr, trx, vvl, wda, Wdr92, xmas, yki, zld
